early endosome membrane
Drosophila melanogaster, Gene Ontology annotations

The lipid bilayer surrounding an early endosome.

Identifier: GO:0031901
Parent terms: is a endosome membrane; part of early endosome
Aspect: cellular component
Evidence codes: EXP inferred from experiment; IBA biological aspect of ancestor; IDA direct assay; IEA electronic annotation; ISS sequence or structural similarity; NAS non-traceable author statement

Genes annotated directly (14):
- CCDC53 (Coiled-coil domain containing 53): located in, NAS PMID:20498093
- CG4080 (uncharacterized protein): is active in, IBA | located in, ISS; IEA
- FAM21 (Family with sequence similarity 21): located in, NAS PMID:20498093
- hemo (hemotin): located in, IDA PMID:27015288; IEA
- nSyb (neuronal Synaptobrevin): is active in, IDA PMID:22270918 | located in, IEA
- Rab7 (Rab7): located in, EXP PMID:24327558; IEA
- Sara (Smad anchor for receptor activation): is active in, IBA | located in, IEA
- Snx21 (Sorting nexin 21): is active in, IBA | located in, IEA
- Strump (Strumpellin): located in, NAS PMID:20498093
- SWIP (Strumpellin and WASH-interacting protein): located in, NAS PMID:20498093
- uif (uninflatable): located in, IDA PMID:25155514
- wash (washout): located in, NAS PMID:20498093
- Wdr81 (WD repeat domain 81): located in, ISS
- yl (yolkless): located in, EXP PMID:10679010; IEA

Genes annotated directly: located in, IEA (9):
- EMC5 (ER membrane protein complex subunit 5)
- Gga (Golgi-localized, gamma-adaptin ear containing, ARF binding protein)
- Hmt-1 (Heavy metal tolerance factor 1)
- inaE (inactivation no afterpotential E)
- Lamp1 (Lamp1)
- lt (light)
- Ocrl (Oculocerebrorenal syndrome of Lowe)
- Rab14 (Rab14)
- Snx1 (Sorting nexin 1)

Genes annotated directly: is active in, IBA (4):
CG6005 Snx3 CG6051 mon2

Complexes and other annotated entities (1):
- WASH complex: located in, NAS PMID:20498093
